# Chronic Q Fever

Organism: Homo sapiens
Source: DisGeNET, curated associations
Class: Disease or Syndrome

Associated genes (5):
- DHCR24 (24-dehydrocholesterol reductase): score 0.30; CTD; 1 papers
- HMGCR (3-hydroxy-3-methylglutaryl-CoA reductase): score 0.30; CTD; 1 papers
- LDLR (low density lipoprotein receptor): score 0.30; CTD; 1 papers
- LSS (lanosterol synthase): score 0.30; CTD; 1 papers
- FLOT1 (flotillin 1): score 0.30; CTD; 1 papers

UMLS: C1443892
